Organism: Mus musculus
Source: MSigDB 2026.2.Mm, GO biological process

Members (38):
- Abca2 (ATP-binding cassette, sub-family A member 2)
- Acsl4 (acyl-CoA synthetase long-chain family member 4)
- Adipoq (adiponectin, C1Q and collagen domain containing)
- Agtr2 (angiotensin II receptor, type 2)
- Akt1 (Akt serine/threonine kinase 1)
- Akt2 (Akt serine/threonine kinase 2)
- Apoa2 (apolipoprotein A-II)
- Apoc1 (apolipoprotein C-I)
- Apoc2 (apolipoprotein C2)
- Apoc3 (apolipoprotein C-III)
- Apoe (apolipoprotein E)
- Atp5pf (ATP synthase peripheral stalk subunit F6)
- Cry1 (cryptochrome circadian regulator 1)
- Cry2 (cryptochrome circadian regulator 2)
- Cyp4f15 (cytochrome P450, family 4, subfamily f, polypeptide 15)
- Egf (epidermal growth factor)
- Fis1 (fission, mitochondrial 1)
- Hbp1 (high mobility group box transcription factor 1)
- Hrh2 (histamine receptor H2)
- Igfbp3 (insulin-like growth factor binding protein 3)
- Irak1 (interleukin-1 receptor-associated kinase 1)
- Irs2 (insulin receptor substrate 2)
- Itgav (integrin alpha V)
- Itgb3 (integrin beta 3)
- Kcnk9 (potassium channel, subfamily K, member 9)
- Mapk3 (mitogen-activated protein kinase 3)
- Nfkbia (nuclear factor of kappa light polypeptide gene enhancer in B cells inhibitor, alpha)
- Nr1h2 (nuclear receptor subfamily 1, group H, member 2)
- Nr1h3 (nuclear receptor subfamily 1, group H, member 3)
- Nrg1 (neuregulin 1)
- Pcsk9 (proprotein convertase subtilisin/kexin type 9)
- Pla2g10 (phospholipase A2, group X)
- Ptpn11 (protein tyrosine phosphatase, non-receptor type 11)
- Rpl36 (ribosomal protein L36)
- Shh (sonic hedgehog signaling molecule)
- Srebf2 (sterol regulatory element binding factor 2)
- Thbs1 (thrombospondin 1)
- Tspo (translocator protein)

Gene set: GOBP_NEGATIVE_REGULATION_OF_LIPID_TRANSPORT
negative regulation of lipid transport
Exact source: GO:0032369
